Factor: nau (nautilus)
Species: Drosophila melanogaster
Database: GTRD 18.06
Method: at least one ChIP-seq meta-cluster of the factor in the promoter, -1000 to +100 bp from the transcription start site

Bound genes (87):
- unc-5 (unc-5)
- RpS19a (Ribosomal protein S19a)
- CG4586 (uncharacterized protein)
- CG32115 (uncharacterized protein)
- RpS16 (Ribosomal protein S16)
- snoRNA:Psi28S-1232 (ncRNA)
- lncRNA:CR31840 (long non-coding RNA:CR31840)
- Boot (Bootlegger)
- snoRNA:Me28S-A982a (ncRNA)
- CG42671 (uncharacterized protein)
- Neos (Neosin)
- Chro (Chromator)
- mbl (muscleblind)
- snoRNA:Psi28S-1175a (ncRNA)
- RpL17 (Ribosomal protein L17)
- CG15747 (uncharacterized protein)
- CG6345 (uncharacterized protein)
- Spn (Spinophilin)
- snoRNA:Me28S-G3255a (ncRNA)
- snoRNA:Or-aca5 (ncRNA)
- RpS10b (Ribosomal protein S10b)
- Nelf-E (Negative elongation factor E)
- mts (microtubule star)
- Wdr81 (WD repeat domain 81)
- snoRNA:U49:66Da (ncRNA)
- asRNA:CR44512 (antisense RNA:CR44512)
- Nup37 (Nucleoporin 37kD)
- moody (moody)
- Rack1 (Receptor of activated protein kinase C 1)
- jp (junctophilin)
- Uhg4 (U snoRNA host gene 4)
- Elp6 (Elongator complex protein 6)
- Neurochondrin (neurochondrin)
- cpo (couch potato)
- fws (four way stop)
- mir-9378 (mir-9378 stem loop)
- l(1)G0320 (lethal (1) G0320)
- Ssl1 (Suppressor of stem-loop mutation)
- snoRNA:Psi28S-2949 (ncRNA)
- Mal-A5 (Maltase A5)
- org-1 (optomotor-blind-related-gene-1)
- CG14100 (uncharacterized protein)
- snoRNA:Me28S-G2173 (ncRNA)
- eIF2Bbeta (eukaryotic translation initiation factor 2B subunit beta)
- Hsp83 (Heat shock protein 83)
- CG4294 (uncharacterized protein)
- RpS27 (Ribosomal protein S27)
- CG14965 (uncharacterized protein)
- mRpL41 (mitochondrial ribosomal protein L41)
- Hpf1 (Histone PARylation factor 1)
- CG13921 (uncharacterized protein)
- CG8079 (uncharacterized protein)
- MAPk-Ak2 (MAP kinase activated protein-kinase-2)
- Obp99b (Odorant-binding protein 99b)
- TRAM (TRAM)
- Lamtor3 (Late endosomal/lysosomal adaptor, MAPK and MTOR activator 3)
- Hsp27 (Heat shock protein 27)
- Nacalpha (Nascent polypeptide associated complex protein alpha subunit)
- Dic1 (Dicarboxylate carrier 1)
- lncRNA:CR44619 (long non-coding RNA:CR44619)
- aralar1 (aralar1)
- snoRNA:U49:66Db (ncRNA)
- Ten-a (Tenascin accessory)
- RpS28b (Ribosomal protein S28b)
- Regnase-1 (Regnase 1)
- sp3 (spermathreecae)
- RpS15Aa (Ribosomal protein S15Aa)
- asRNA:CR46005 (antisense RNA:CR46005)
- CG14762 (uncharacterized protein)
- RpL24 (Ribosomal protein L24)
- Ugalt (UDP-galactose transporter)
- mir-4981 (mir-4981 stem loop)
- Fkbp14 (FK506-binding protein 14)
- Alg3 (ALG3, alpha-1,3- mannosyltransferase)
- Rok (Rho kinase)
- CG5541 (uncharacterized protein)
- RpL14 (Ribosomal protein L14)
- CG42699 (uncharacterized protein)
- Gprk2 (G protein-coupled receptor kinase 2)
- Reck (Reversion-inducing-cysteine-rich protein with kazal motifs)
- lncRNA:CR44895 (long non-coding RNA:CR44895)
- CG12643 (uncharacterized protein)
- Setd3 (SET domain containing 3)
- RpL18 (Ribosomal protein L18)
- Mst36Fa (Male-specific transcript 36Fa)
- PNPase (Polynucleotide phosphorylase)
- Toll-7 (Toll-7)
